# larynx cancer

Organism: Saccharomyces cerevisiae S288C
Source: Alliance of Genome Resources disease annotations
Evidence codes: IEA electronic annotation

A respiratory system cancer that is located in the larynx.

Associated genes (2):
- RAD2 (ssDNA endodeoxyribonuclease RAD2): implicated via orthology, IEA based on ERCC5 (Hsa)
- RAD26 (DNA-dependent ATPase RAD26): implicated via orthology, IEA based on ERCC6 (Hsa)

Further genes annotated to more specific terms (9):
MSH2, CTA1, MLH1, PLC1, SWT21, AAH1, HCM1, CTT1, CDC73

Identifier: DOID:2596
Synonyms: laryngeal cancer; laryngeal cancers; larynx cancers; malignant laryngeal neoplasm
Parent terms: is a respiratory system cancer; is a Laryngeal Neoplasms
Child terms with annotated genes: glottis cancer (1); laryngeal carcinoma (8)
